Organism: Homo sapiens
Source: Gene Ontology annotations
Aspect: cellular component
Evidence codes: IDA direct assay; IPI physical interaction

Genes annotated directly (2):
- PCSK9 (proprotein convertase subtilisin/kexin type 9): part of, IDA PMID:22848640; IPI PMID:24808179
- ANXA2 (annexin A2): part of, IDA PMID:22848640; IPI PMID:24808179

GO term: PCSK9-AnxA2 complex
A protein complex consisting of the serine protease PCSK9 (proprotein convertase subtilisin/kexin-9) and annexin A2 (AnxA2).
Identifier: GO:1990667
Synonyms: PCSK9-Annexin A2 complex; PCSK9.AnxA2 complex; PCSK9:ANXA2 complex
Parent terms: is a protein-containing complex
